Organism: Bos taurus
Source: Gene Ontology annotations
Aspect: biological process
Evidence codes: IBA biological aspect of ancestor; IEA electronic annotation; ISS sequence or structural similarity

Genes annotated directly (5):
- S100A2 (S100 calcium binding protein A2): involved in, IEA; IBA
- FSTL1 (follistatin like 1): involved in, ISS; IEA
- PTP4A3 (protein tyrosine phosphatase 4A3): involved in, IBA; IEA
- DPP4 (dipeptidyl peptidase 4): involved in, ISS
- LOXL2 (lysyl oxidase like 2): involved in, IEA; ISS

Genes annotated directly: involved in, IBA (5):
- S100A9 (S100 calcium binding protein A9)
- S100A8 (S100 calcium binding protein A8)
- S100A7 (S100 calcium binding protein A7)
- LOC786350 (protein S100-A7)
- S100A12 (S100 calcium binding protein A12)

Genes annotated directly: involved in, IEA (6):
- FAP (fibroblast activation protein alpha)
- EDN2 (endothelin 2)
- PLXND1 (plexin D1)
- FN1 (fibronectin 1)
- GREM1 (gremlin 1, DAN family BMP antagonist)
- ABL1 (ABL proto-oncogene 1, non-receptor tyrosine kinase)

Further genes annotated to more specific terms (17):
PIK3R3 EFNB2 GPLD1 FGF2 EHD4 NRP1 LGALS8 MMRN2 MYH9 SRF AKT1 MIA3 CLEC14A EMP2 RAB13 CORO1B CDH5

GO term: endothelial cell migration
The orderly movement of an endothelial cell into the extracellular matrix to form an endothelium.
Identifier: GO:0043542
Parent terms: is a cell migration
Child terms with annotated genes: endothelial cell chemotaxis (3); blood vessel endothelial cell migration (14); lymphatic endothelial cell migration (1)
